# negative regulation of signal transduction (GO:0009968)

Organism: Caenorhabditis elegans
Source: WormEnrichr library GO Biological Process GeneRIF Predicted zscore
Set type: genes predicted for the term from their co-expression with genes already linked to it

Genes (200):
K05F1.6, dop-2, unc-33, gar-1, wdfy-3, hda-4, amt-3, trk-1, gar-2, trp-2, jip-1, unc-13, che-12, zoo-1, abts-3, T04C9.1, olrn-1, unc-103, nep-21, unc-9, rpi-2, zfp-1, ccb-1, dyn-1, ida-1,
dmsr-8, tag-180, camt-1, rimb-1, ncx-4, magi-1, F10E7.9, cha-1, cest-19, lad-2, nlr-1, ZC581.9, che-3, F28E10.1, ckr-2, kin-1, zfh-2, hif-1, ilcr-1, mig-38, F54G2.1, egl-2, dgk-1, rbc-1, unc-7,
F32B5.7, cls-3, B0198.3, seb-3, sipa-1, tub-2, nca-2, rgs-6, nep-11, unc-77, qui-1, gbb-1, cdh-1, lgc-39, sul-2, nrsn-1, mfsd-6, F21D12.3, kcnl-3, klp-4, jac-1, mpz-1, xbx-5, gpr-158, frm-3,
miz-1, unc-14, tba-5, unc-18, eat-4, nhr-88, arcp-1, unc-2, unc-10, gbb-2, slo-1, nhr-157, mgl-3, dgk-3, egl-19, unc-80, pghm-1, rga-6, max-1, sulp-1, unc-79, M03C11.1, cab-1, dgk-5, inx-1,
T12A7.2, mig-39, T28D6.5, pitp-1, syg-1, Y73F8A.5, gpa-7, pde-3, tbc-16, rbf-1, clip-1, twk-2, unc-16, sma-9, unc-31, marc-5, zag-1, srsy-2, gfrl-1, tax-6, egl-10, gap-1, clh-2, rpm-1, cfi-1,
prhg-1, sad-1, glb-24, nep-26, Y43F8C.3, unc-26, scd-2, lev-10, mgl-2, F28C1.3, tom-1, tbc-8, ptl-1, frm-8, nhr-1, lin-14, unc-36, plx-2, cdka-1, ckk-1, ptp-1, unc-104, glc-3, madd-2, ubc-17,
kvs-3, exp-2, unc-44, fmil-1, grk-2, gpcp-1, jnk-1, lin-59, unc-53, cpna-5, Y39G10AR.11, K09F5.6, tyra-3, syd-1, Y64G10A.7, F57C7.4, unc-70, DH11.5, acy-2, F54C8.6, nrx-1, tpa-1, egl-8, pde-4, unc-73,
daf-5, H10E21.5, rpy-1, dip-2, C03H5.6, mapk-15, cla-1, bug-1, jph-1, pdfr-1, madd-4, kcnl-1, plc-1, spc-1, pde-1, ptp-3, dop-5, aex-3, Y54G2A.26, M02E1.1, daf-4, dmsr-1, unc-41, pll-1, lgc-56
